# Visual acuity light perception with projection

Organism: Homo sapiens
Source: Human Phenotype Ontology gene annotations

Genes with this phenotype in their diseases (1):
- LRP5 (LDL receptor related protein 5): Osteoporosis-pseudoglioma syndrome (ORPHA:2788, occasional)

Identifier: HP:0030551
Parent terms: is a Visual acuity test abnormality
